GO term: protein polyglycylation
Species: Rattus norvegicus
Database: Gene Ontology annotations
Description: The addition of glycyl units covalently bound to the gamma carboxyl group peptidyl-glutamic acid.
Identifier: GO:0018094
Parent terms: is a peptidyl-glutamic acid modification
Aspect: biological process
Evidence codes: ISS sequence or structural similarity

Genes annotated directly (1):
- Ttll10 (tubulin tyrosine ligase like 10): involved in, ISS
